ZNF160 human tf ARCHS4 coexpression
Homo sapiens, Enrichr library ARCHS4 TFs Coexp

Set type: genes whose expression correlates most with the named gene across public RNA-seq samples
Resource: http://amp.pharm.mssm.edu/archs4

Genes (299):
AKAP9, ZBTB25, EFCAB3, ZNF844, RP11-453N18.1, SRSF12, USP3, CCDC83, ZDBF2, FAM110B, OPRM1, ZNF761, TAS2R4, MBD5, CAPN12, PCDHB11, RP11-307A17.2, ZNF486, ANKHD1, EPHA4, ZNF665, INTU, RP11-536P16.2, RP11-460G11.2, KANSL1L,
ZNF700, HNRNPRP1, ZNF320, C2orf92, ALG11, BICD1, BMS1P1, GPATCH2L, CTD-2245F17.3, RUNX1T1, PARP11, SPDYE11, RO60, ZNF431, RANBP17, ZNF708, ZNF568, TUBA1A, SYNE2, SLIRP-OT1, RP11-749H20.3, MEIOC, ZNF44, ZNF585A, SUZ12P1,
AMN1, ZNF559, MTND4P9, FAM76A, DAB1, ZNF791, RP11-58E21.1, RP11-93M12.1, TRO, ZNF37BP, DYNAP, IP6K2, METTL22, RP1-217P22.2, ZNF611, ADAMTSL3, WNK3, RSF1, NHSL1, NOL4L, ZNF321P, INSL6, ZNF442, XPNPEP3, CCDC158,
DAAM1, ZNF440, STARD9, TRIM36, ZNF660, LRP2BP, SLC44A5, BRWD1, ZNF626, SH3TC2, KIDINS220, RGPD5, XKR5, PATE4, ARID4B, MPV17L, WSB1, RP11-386I23.1, SSBP2, RARS2, KMT2E, KLHL24, ZNF823, MAP3K13, ZNF300,
N4BP2L2, ZNF382, SPATA6L, RPGRIP1L, ZNF43, ANKRD20A19P, ZNF429, SNHG33, BAZ2B, ARL17B, ZNF772, CTC-455F18.3, CABP4, TAS2R12P, FSD1L, DPYSL2, ROBO2, ARHGAP28, C4orf36, GDAP1, POU5F2, CTD-2561J22.2, UBA6, PLEKHA5, TUT4,
RAD52, LINS1, TTC3, CEP295, ZNF37A, EFCAB12, ANKRD30B, ZNF558, FAM106A, TMEM169, ZDHHC15, OLA1P3, KIAA1958, KLF8, RP11-644F5.10, AP4S1, ZNF451, TRMT9B, LINC02210, SNX18P9, TCAF2, SOX11, TVP23C, RP11-454F8.2, SCAF11,
XRRA1, NFIA, SNX27, NFIB, LATS1, FZD3, PNISR, GSTA4, ENPP7P11, STK3, ACVR2A, ZNF544, DRC8, NOL4, IAH1, LNPK, SBNO1, MAK, GTF2IP7, ST18, COX18, BCO2, SULT1A2, HCAR1, NINL,
MTCO2P19, CCDC38, SSTR2, CYP46A1, C2orf81, ZNF91, AKR1B15, TMEM116, MORN3, ZNF250, GTF2IRD2, AC024560.3, ZC2HC1A, EFCAB5, SLC35G2, RP11-124L9.2, ZNF813, ZNF608, AL365202.1, ZNF529, VPS8, TBCK, MARCKS, EFCAB7, ZNF562,
CTTNBP2, NR2C1, SNX18P8, SRGAP3, FBXL20, RP11-484L7.2, DDHD1, MARCHF6, EFR3B, CLHC1, MAGI2, BBIP1, NREP, TRPV3, ZNF790, CHD7, TMEM213, ZBTB8B, ZNF334, RP11-455G16.1, PABPC1P11, ZNF197, VN1R83P, TRMT11, SLC14A2,
TENM4, SLFN12L, TEX35, UBE2Q2P2, MYCBPAP, ZNF891, RICTOR, ZNF426, PCDHGA8, RFX3, MDM4, HYDIN2, FSIP2, TIGD1, RRAGB, RP1-37E16.12, TAF1L, ZNF532, NMNAT3, MPPED2, BPIFA2, HLA-L, CEP350, PDXDC2P, MAP1B,
CRLF3, SANBR, YWHAQP5, MYO15A, ZNF224, GTF2IRD2B, RBM6, IARS2P1, STK33, ZNF814, VEZT, THAP6, GUSBP2, LRRTM3, L3MBTL1, MLLT11, IPO5P1, RGN, HOOK2, EPYC, ACOT11, RP11-5A11.1, CHD2, ZNF470, AFG2A,
ZNF83, ZNF417, RP11-1023L17.1, RP11-184J23.2, ZNF506, RP11-646I6.3, ZNF675, LRRC37A3, ZNF826P, C1orf105, ETNK1, ZNF292, ERV3-1, ANKRD12, SAMD8, EFCAB6, NPHP3, ADD2, SPDYE9, CLASP1, RIMKLB, RP11-346M5.1, LCT, SUCLG2P4
